4-Hydroxybutyric Aciduria Succinic Semialdehyde Dehydrogenase Deficiency
Mus musculus, SMPDB, Enrichment Map gene sets

Identifier: SMP0000243
Note: members projected from human orthologs

Genes (21):
Aldh4a1, Cps1, Gclc, Gpt, Gls2, Abat, Gclm, Gnpnat1, Glul, Ppat, Ears2, Gfpt1, Cad, Got2, Nagk, Glud1, Gsr, Gad1, Gss, Gmps, Qars1
